Transcription factor: CEBPD (CCAAT enhancer binding protein delta)
Species: Homo sapiens
Database: ChEA3 tissue library, prostate
Content: genes co-expressed with the factor in samples of this tissue

Co-expressed genes (300):
JUNB, CSRNP1, DUSP1, KLF4, PNRC1, BCL3, JUND, PPP1R15A, GADD45B, FOSL2, ZFP36L2, SOCS3, C11orf96, PIM3, TEAD3, PDLIM4, PER1, CDC42EP5, A4GALT, CX3CL1, ETS2, IL4R, ITPKC, EVA1C, HLA-E,
ZFP36, TYMP, NECTIN2, ZNF516, RHOB, BHLHE40, CH507-42P11.8, CEBPB, SGK1, NFIL3, FOS, EPAS1, CYTH1, ARID5A, IRS1, PML, MAFK, PHF1, JUN, TNFAIP3, COL27A1, COL18A1, GAS1, EBF4, SRF,
FRMD4B, TAPBP, MYO9B, GPX3, FBXO32, SH3TC1, PIM1, CYP27A1, TGIF1, STAT6, FURIN, SLC12A4, ADAMTS4, HECA, PHYHIP, FHL2, GTPBP1, SOX9, SHC2, FAM107A, EMILIN1, DLL1, TEP1, RGS12, ZFP36L1,
WHRN, BTG2, ZC3H12A, KIF13B, RELB, DTX2, EXD3, AKNA, IRS2, NLRC5, CIC, THSD4, RP11-958N24.1, ATF3, HLA-B, BICRA, NFKBIA, ZSCAN18, DTX2P1, FOXO1, SRC, HES1, RASD1, PELI1, CDC42EP4,
KMT2B, NR4A3, LTBP4, TNS1, EGR1, PER2, ZNF655, STAT3, NR4A1, TBC1D8, KLF2, CRISPLD2, INSR, IER2, SLC8B1, GALNT17, ARRDC2, KANK1, FGFR1, GAK, CBLC, STOM, HAPLN3, DMWD, ARHGAP23,
SORBS3, ROR2, HLA-C, HDAC5, FHIP2B, TNRC18, IFNGR2, PRKD2, BCL6, PALLD, HDAC4, PKD1P6, MMP28, RGCC, APBA3, PLEKHM1P1, MEIS3, MIDN, KLF9, LPAR6, IRF1, SDHAP2, FAM193B, CD93, CRY2,
RARA, TSC22D1, SOCS2, DENND3, TIPARP, FOXF1, STING1, PIK3IP1, PKD1P1, CPAMD8, ZDHHC8BP, SPRY1, HSPB8, DUOXA1, GREB1, PLEKHM1, FLNA, SIK3, MYO15B, ADAMTS9, LENG8, MAP3K8, HCAR3, BCAM, MAP3K5,
ADGRA2, TUBGCP6, RP11-274B21.3, PLEKHO2, NUCB1, APOL1, SNX33, NGFR, VILL, ARHGAP26, PXDC1, PKD1, MAPK8IP3, ITPRIP, GRB7, LRP1, CACNA1H, RUNX1, TNFAIP2, KLF3, TNXB, TRAF1, CDC50B, RBPMS, OR2I1,
NFKBID, GSN, TRAPPC12, SYMPK, BIN3, AUTS2, FGFR2, RP11-192H23.4, BCL2, PARM1, JPH2, SBNO2, ZHX2, RNF144B, CYBA, CREB3L1, URB1, SEMA4C, ANO7, CTDSP2, RBMXL3, SAMD4B, SUSD6, SNRNP70, EGLN2,
CCDC9, SLC16A5, MTMR3, PTGIS, BICDL2, PLIN4, GTF2IRD1, TRPV4, PRKAG2, TSC22D2, GNE, SERPINB9, NR4A2, LATS2, TPSB2, CD40, NFATC1, MVP, DMPK, WNT5B, LGALS3, ZBTB4, RRAD, ZNF750, KRT15,
TPCN1, NOTCH4, TAGLN, SHB, CSPG4, SATB1, HLA-A, NFE2L2, IFFO2, RND3, CXCL2, ELF3, PRSS22, NID1, ZNF219, PHLDB3, FBXL8, ADM, PLXNB2, FES, IL20, SOCS1, GLUL, MLLT6, RIN3,
PRDM1, STAT5A, KSR1, MEF2D, TACSTD2, HELZ2, NISCH, XYLT1, FBLN1, ARHGEF17, IGFBP6, ACHE, TSC22D4, SDK2, NTN4, STK24, NFKBIZ, TAP1, SYNPO, HIC1, DNAH1, RP11-1212A22.1, EPHB6, FZD7, NDEL1
